Organism: Homo sapiens
Source: Biocyc, Enrichment Map gene sets

Genes (2):
GOT1, GOT1L1

Pathway: L-aspartate degradation I
Identifier: ASPARTATE-DEG1-PWY
